embryonic midline of ventral nerve cord
Drosophila melanogaster, FlyBase phenotype annotations (phenotypic class, or the anatomical structure affected)

Region that runs along the medial anterior-posterior axis (midline) of the developing embryonic ventral nerve cord primordium.

Identifier: FBbt:00111740
Parent terms: is a midline of ventral nerve cord; part of embryonic ventral nerve cord
Child terms with annotated genes: embryonic ventral midline neuroblast (1)

Genes whose perturbation gives this phenotype (2):
- Abl (Abl tyrosine kinase): Abl<4> (embryonic stage 15) PMID:31318326; Abl<ΔCR1.EGFP> (embryonic stage 15) PMID:31318326
- robo1 (roundabout 1): robo1<1> PMID:33789352

Further genes annotated to more specific terms (1):
sim
